Organism: Schizosaccharomyces pombe
Source: Gene Ontology annotations
Aspect: molecular function
Evidence codes: IEA electronic annotation

Genes annotated directly (1):
- gor2: enables, IEA

Further genes annotated to more specific terms (1):
gor1

GO term: glyoxylate reductase activity
Catalysis of the reaction: glycolate + NAD(P)+ = glyoxylate + NAD(P)H.
Identifier: GO:0106345
Parent terms: is a oxidoreductase activity, acting on the CH-OH group of donors, NAD or NADP as acceptor
Child terms with annotated genes: glyoxylate reductase (NADPH) activity (2)
